Relations of Homo sapiens ZNF75A in curated interaction databases, through Pathway Commons

ZNF75A interacts with APP (BioGRID) [PMID 21832049]; C1QTNF1 (BioGRID) [PMID 33961781]; FOCAD (BioGRID) [PMID 33961781]; HDAC6 (BioGRID) [PMID 33961781]; PACSIN2 (BioGRID) [PMID 33961781]; SPANXN2 (IntAct/BioGRID) [PMID 32296183]; TPP2 (BioGRID) [PMID 33961781]; ZNF71 (IntAct/BioGRID) [PMID 28514442, 33961781].